phytanoyl-CoA dioxygenase activity
Bos taurus, Gene Ontology annotations

Catalysis of the reaction: 2-oxoglutarate + O2 + phytanoyl-CoA = 2-hydroxyphytanoyl-CoA + CO2 + succinate.

Identifier: GO:0048244
Parent terms: is a 2-oxoglutarate-dependent dioxygenase activity
Aspect: molecular function
Evidence codes: IBA biological aspect of ancestor; IEA electronic annotation; ISS sequence or structural similarity

Genes annotated directly (2):
- A0ABI0NQ98: enables, IEA
- PHYH (phytanoyl-CoA 2-hydroxylase): enables, IEA; ISS; IBA
